BIOCARTA_ARF_PATHWAY
Homo sapiens, MSigDB 2026.2.Hs, BioCarta pathways

Tumor Suppressor Arf Inhibits Ribosomal Biogenesis. Cyclin-dependent kinase inhibitor-2A (CDKN2A) goes by the colloquial designation p16, which is sometimes referred to as p16(INK4). The alpha transcript of CDKN2A has been shown to encode p16(INK4a), a recognized tumor suppressor that induces a G1 cell cycle arrest by inhibiting the phosphorylation of the RB protein by the cyclin-dependent kinases CDK4 and CDK6. The beta transcript of CDKN2A encodes p14(ARF). The predicted 132-amino acid p14(ARF) is shorter than the corresponding mouse protein, p19(ARF), and the 2 proteins share only 50% identity. However, both proteins have the ability to elicit a p53 response, manifest in the increased expression of both CDKN1A and MDM2, and resulting in a distinctive cell cycle arrest in both the G1 and G2/M phases. Two unrelated proteins encoded by the INK4A-ARF locus function in tumor suppression. ARF binds to MDM2 and promotes the rapid degradation of MDM2. This interaction is mediated by the E1-beta-encoded N-terminal domain of ARF and a C-terminal region of MDM2. ARF-promoted MDM2 degradation is associated with MDM2 modification and concurrent p53 stabilization and accumulation. The p19(Arf) tumor suppressor inhibits production of ribosomal RNA, retarding processing of 47/45S and 32S precursors. These effects correlate with but do not strictly depend upon inhibition of rRNA biosynthesis or cell cycle arrest, are not mimicked by p53, and require neither p53 nor Mdm2. Arf mutants lacking conserved amino acid residues 2-14 do not block rRNA synthesis and processing or inhibit cell proliferation. Evolution may have linked a primordial nucleolar Arf function to Mdm2 and p53, creating a more efficient checkpoint-signaling pathway for coordinating ribosomal biogenesis and cell cycle progression.

Members (17):
ABL1, CDKN2A, E2F1, MDM2, MYC, PIK3CA, PIK3CG, PIK3R1, POLR1A, POLR1B, POLR1C, POLR1D, RAC1, RB1, TBX2, TP53, TWIST1
